PRKDC
Homo sapiens, Harmonizome dataset PhosphoSitePlus Substrates of Kinases

protein kinase, DNA-activated, catalytic polypeptide. This gene encodes the catalytic subunit of the DNA-dependent protein kinase (DNA-PK). It functions with the Ku70/Ku80 heterodimer protein in DNA double strand break repair and recombination. The protein encoded is a member of the PI3/PI4-kinase family.[provided by RefSeq, Jul 2010] (NCBI Entrez Gene Database, 5591)

Link: http://www.ncbi.nlm.nih.gov/gene/5591
Set type: kinase
Association: substrate-kinase associations from low-throughput or high-throughput phosphoproteomics data
Measurement: association by data aggregation

Genes (37):
AIRE, AKT1, CASP2, CHEK2, DCLRE1C, FUS, H1-2, H2AX, HNRNPU, HSP90AA1, IGFBP3, IRF3, LIG4, MED1, NFKB1, NHEJ1, PDX1, PNPT1, POLR2A, POU2F1, PRKDC, RAG2, RPA2, SRF, STK11,
TDP1, TP53, USF1, VCP, VIM, WRN, XPA, XRCC1, XRCC4, XRCC5, XRCC6, ZIC2
